Organism: Canis lupus familiaris
Source: miRDB v6.0
Method: targets predicted by MirTarget, scored from 50 to 100; a score above 80 is most likely real

Predicted targets, score 80 to 90 (52):
- RNGTT (RNA guanylyltransferase and 5'-phosphatase)
- RAB3GAP1 (RAB3 GTPase activating protein catalytic subunit 1)
- ENTPD7 (ectonucleoside triphosphate diphosphohydrolase 7)
- JPH4 (junctophilin 4)
- MTPAP (mitochondrial poly(A) polymerase)
- SENP5 (SUMO specific peptidase 5)
- B4GALT6 (beta-1,4-galactosyltransferase 6)
- POLG2 (DNA polymerase gamma 2, accessory subunit)
- SLC38A7 (solute carrier family 38 member 7)
- LYSMD3 (LysM domain containing 3)
- PLEKHS1 (pleckstrin homology domain containing S1)
- DCUN1D5 (defective in cullin neddylation 1 domain containing 5)
- PPP2R5D (protein phosphatase 2 regulatory subunit B'delta)
- MORN4 (MORN repeat containing 4)
- LOC106560171 (transmembrane O-methyltransferase)
- AASDH (aminoadipate-semialdehyde dehydrogenase)
- SSH2 (slingshot protein phosphatase 2)
- STK40 (serine/threonine kinase 40)
- CLDND1 (claudin domain containing 1)
- DYNC2I1 (dynein 2 intermediate chain 1)
- MYRF (myelin regulatory factor)
- MPZL2 (myelin protein zero like 2)
- PSD3 (pleckstrin and Sec7 domain containing 3)
- ADGRL3 (adhesion G protein-coupled receptor L3)
- MIP (major intrinsic protein of lens fiber)
- PTGDS (prostaglandin D2 synthase)
- NFYA (nuclear transcription factor Y subunit alpha)
- P2RY2 (purinergic receptor P2Y2)
- MTX3 (metaxin 3)
- PPP1R3C (protein phosphatase 1 regulatory subunit 3C)
- C5H1orf174 (chromosome 5 C1orf174 homolog)
- LOC610540 (pulmonary surfactant-associated protein A-like)
- TRIM35 (tripartite motif containing 35)
- MYO1C (myosin IC)
- MTTP (microsomal triglyceride transfer protein)
- KATNAL2 (katanin catalytic subunit A1 like 2)
- TGFB3 (transforming growth factor beta 3)
- CHL1 (cell adhesion molecule L1 like)
- ATP6V0D1 (ATPase H+ transporting V0 subunit d1)
- PDE7A (phosphodiesterase 7A)
- EXOC6B (exocyst complex component 6B)
- POMT2 (protein O-mannosyltransferase 2)
- SRSF10 (serine and arginine rich splicing factor 10)
- THG1L (tRNA-histidine guanylyltransferase 1 like)
- SDK1 (sidekick cell adhesion molecule 1)
- ADAM19 (ADAM metallopeptidase domain 19)
- USP15 (ubiquitin specific peptidase 15)
- CAP1 (cyclase associated actin cytoskeleton regulatory protein 1)
- INTS2 (integrator complex subunit 2)
- DCLK1 (doublecortin like kinase 1)
- KCTD19 (potassium channel tetramerization domain containing 19)
- TRIM66 (tripartite motif containing 66)

Predicted targets, score 90 to 100 (8):
ATXN1, SCEL, C7H18orf32, TRIM42, TXNIP, DDX23, SEC22B, CKMT2

Transcript models since retired from RefSeq, score 80 or more (102):
- XM_003640003
- XM_005615667
- XM_005615811
- XM_005617208
- XM_005617484
- XM_005617488
- XM_005618030
- XM_005618211
- XM_005619649
- XM_005620827
- XM_005620829
- XM_005621146
- XM_005622377
- XM_005622378
- XM_005623705
- XM_005625570
- XM_005627304
- XM_005628222
- XM_005628223
- XM_005628235
- XM_005628239
- XM_005628690
- XM_005628691
- XM_005628692
- XM_005630078
- XM_005630079
- XM_005631011
- XM_005633544
- XM_005633591
- XM_005634147
- XM_005634149
- XM_005634545
- XM_005638069
- XM_005638070
- XM_005638071
- XM_005639605
- XM_005642406
- XM_014106296
- XM_014106297
- XM_014106298
- XM_014106662
- XM_014108998
- XM_014109000
- XM_014109142
- XM_014109349
- XM_014110030
- XM_014110129
- XM_014110189
- XM_014110190
- XM_014110563
- XM_014110564
- XM_014110566
- XM_014110567
- XM_014111700
- XM_014111797
- XM_014112733
- XM_014113047
- XM_014113048
- XM_014114098
- XM_014114099
- XM_014114100
- XM_014116020
- XM_014116104
- XM_014116425
- XM_014117092
- XM_014118820
- XM_014118825
- XM_014118826
- XM_014118827
- XM_014118828
- XM_014118829
- XM_014118830
- XM_014119128
- XM_014119505
- XM_014119899
- XM_014119900
- XM_014120003
- XM_014120004
- XM_014120005
- XM_014120006
- XM_014120012
- XM_014120013
- XM_014121672
- XM_014121673
- XM_014121674
- XM_014121675
- XM_014122325
- XM_014122732
- XM_014122781
- XM_014122784
- XM_537186
- XM_537938
- XM_538567
- XM_539278
- XM_542321
- XM_542822
- XM_544974
- XM_545156
- XM_847828
- XM_848443
- XM_848854
- XM_856322

microRNA: cfa-miR-1837
